Transcription factor: ZNF75A (zinc finger protein 75A)
Species: Homo sapiens
Database: ChEA3 tissue library, prostate
Content: genes co-expressed with the factor in samples of this tissue

Co-expressed genes (300):
CTC1, CSKMT, TRO, TMEM107, RP11-249L21.4, HES7, SCAND3, RBMX, GOLGA6L17P, ADCY9, RP11-701H24.9, CLIC4P1, RABGGTB, RP11-514O12.4, FCGR2A, PNLIP, CTD-3148I10.9, RP11-345J4.3, SNHG32, BLTP3A, NPM1P14, UBAP2, SERBP1P1, SETP5, ZNF853,
SHLD2P3, C19orf48P, PIGY, HINT3, TAF1D, WAS, CPA1, CCNL1, KLF15, FSD2, VSIG4, ABHD13, UST, RP4-575N6.2, CDS2, RPL7P9, ZNF322P1, MAGED4, NEK8, RP11-490H24.5, TMC5, SPON1, POM121L14P, NOP56, PPP1R16B,
AP5B1, NOP58, TLR7, IGKV1D-42, SDR42E1P5, NMRK2, JKAMP, GNAQP1, RP1-99E18.2, AC020983.5, CDC42P2, CD177P1, GDI2P1, XXBAC-B33L19.15, TENT5D, HSPA8P18, AC037459.4, RP5-828K20.1, MLC1, NPAS4, SPMAP2L, ZNF807P, FCGBP, AC097533.1, SACK1F,
NID2, NDUFS7, MTND6P2, CH507-42P11.1, ZNF736P8Y, EIF1AXP2, INTS6P1, RP11-385M4.3, RP11-305B6.1, RPL21P12, KRT18P64, IL6STP1, RPL6P27, NOX4, RSL24D1P1, C14orf132, RP11-1094M14.7, FTH1P21, RP11-729L2.2, GNGT2, KRT18P62, TUBBP2, RP4-814D15.1, CASTOR2, RP11-20I23.1,
U91328.2, RP11-1217F2.9, PNRC2P1, CTRB2, SPDYE22P, RHOQP2, RPL7AP14, RPL37P2, ANKK1, CFAP73, RP11-386M24.4, CTF1, DUXA, SIGLEC1, SLC7A5P2, CD300LF, PAICSP4, RP1-102E24.1, ANAPC1P1, RPL23A, TASL, RP11-302B13.5, TCAF1P1, FTLP3, RETN,
IGBP1P4, TPMTP1, YWHAZP3, RP11-1012A1.4, RWDD4P1, NACAD, AC115617.2, COX20P1, MRC1, AQP4, ZNRF2P1, ZNF710, RPL12P17, MTND4LP30, RP11-1099M24.7, MTCO1P22, CDC5L, SLC25A52, AL590762.11, RERG, RP11-47F1.1, CYP4F22, ERLN, RFX1, ABC13-47656900H15.1,
ENPP7P12, ZGPAT, NWD1, WBP1L, TBC1D27P, CTC-441N14.4, PLD4, RP11-20I23.3, PDGFRL, RP11-927P21.7, FOXK1, RP11-403B2.3, PTPRJ, C8orf44-SGK3, GDF7, CELP, IGHEP2, KLHL36, SPPL2B, C10orf62, LGALS2, CELSR1, AC010522.1, AL358113.1, RPS11P5,
PRSS55, AL049829.1, RPL13AP25, ITGB1BP2, EIF4A2, SCN4B, KCTD7, PRSS2, RP11-545A16.3, DGCR8, PMS2P4, PCDHGB6, ARHGEF37, SLC51B, SALL4P7, TMED10P1, RAD51L3-RFFL, GNPTAB, ELL2P1, MYADML, RP11-347C12.3, HLA-DOB, RP5-875O13.7, LILRB2, TMSB4XP4,
EXD1, RLIMP2, STUM, HBZ, RPL3P7, DDX39B, SLC12A5, TMEM255A, RP11-524L6.2, EXTL3, FBXW2, CCDC134, GNL3, RP11-638I8.1, CH17-125A10.1, RP11-231C18.3, RP11-473P24.2, RP11-157G21.2, RP11-340I6.6, KRT89P, OPA3, FCER2, ZNF99, CCAR1, GPR12,
RP1-4G17.5, IL17RA, LAMA2, C11orf21, NOTO, PHB1P19, PLCZ1, DKC1, RIPK3, HTT, SLC38A6, FEZF2, RPL14P1, HERC2, MDN1, RP11-570P14.1, CPAMD8, MED28P7, RP11-302B13.1, SALL3, GATM, UBE4B, ZNF638, ZNF106, KCNT1,
PCDH10, ZC3H4, AC009065.1, CD300A, FOXF1, PPM1F, LENG9, CHRNB4, PKDREJ, RTEL1P1, AC007875.2, CALCA, PNCK, EBF4, MSANTD1, NPIPA5, RBFOX1, CCL3L3, RECK, AQP6, CRTC1, AC091493.1, GAL3ST4, PTPRS, GOLGA6L1,
PDGFRA, RP11-438J1.1, KY, RHBDL3, MEGF8, CD69, RP1-317E23.6, MBTPS1, MNT, PHKA1P1, PPP1R42, SPRR2E, FKBP1C, SEMA4G, NICN1, ZFHX3, CHMP4BP1, LILRA2, MTMR8, LRRN4CL, PLXNA4, SETDB2, RREB1, TAFA5, LPA
